Organism: Escherichia coli K-12
Source: Gene Ontology annotations
Aspect: biological process
Evidence codes: IDA direct assay; IMP mutant phenotype

Genes annotated directly (2):
- tsr (methyl-accepting chemotaxis protein Tsr): involved in, IMP PMID:18931127
- tar (methyl-accepting chemotaxis protein Tar): involved in, IDA PMID:18931127

Further genes annotated to more specific terms (1):
malE

GO term: detection of chemical stimulus
The series of events in which a chemical stimulus is received by a cell and converted into a molecular signal.
Identifier: GO:0009593
Synonyms: chemoperception; detection of chemical substance
Parent terms: is a detection of stimulus; part of response to chemical
Child terms with annotated genes: detection of carbohydrate stimulus (1)
